Disease: mitochondrial complex IV deficiency, nuclear type 10
Species: Homo sapiens
Database: GenCC gene-disease validity submissions
Identifier: MONDO:0033639

Genes (1):
- COX14 (cytochrome c oxidase assembly factor COX14): limited (autosomal recessive, G2P)
